Organism: Canis lupus familiaris
Source: Gene Ontology annotations
Aspect: molecular function
Evidence codes: IEA electronic annotation

Genes annotated directly (1):
- ARRDC3 (arrestin domain containing 3): enables, IEA

GO term: beta-3 adrenergic receptor binding
Binding to a beta-3 adrenergic receptor.
Identifier: GO:0031699
Parent terms: is a adrenergic receptor binding
